Organism: Homo sapiens
Source: Enrichr library Rummagene kinases
Set type: gene sets mined from supplementary tables of open-access papers
Resource: https://rummagene.com/

Genes (48):
FH, FHIT, FLCN, FLT1, FLT3, FLT4, FOXA1, FRS2, G6PD, GATA3, GLI2, GNA11, GNAQ, GNAS, HDAC2, HEY1, HGF, HOOK3, HRAS, IDH1, IDH2, IGF1R, IGF2, IL7R, INPP4B,
ITGAV, JAK1, JAK2, JAK3, JUN, KCNJ5, KDR, KIT, KMT2A, KMT2D, KRAS, LASP1, LMNA, LRP1B, MAP2K1, MAP2K2, MAP2K4, MCL1, MDM2, MDM4, MECOM, MET, MITF

Set: PMC8899028-Table 1.docx-0-FGFR4 FGFR4
Study: PMC8899028
